GO term: nucleoside transmembrane transporter activity
Species: Candida dubliniensis CD36
Database: Gene Ontology annotations
Description: Enables the transfer of a nucleoside, a nucleobase linked to either beta-D-ribofuranose (ribonucleoside) or 2-deoxy-beta-D-ribofuranose, (a deoxyribonucleotide) from one side of a membrane to the other.
Identifier: GO:0005337
Parent terms: is a nucleobase-containing compound transmembrane transporter activity; is a carbohydrate derivative transmembrane transporter activity
Aspect: molecular function
Evidence codes: IEA electronic annotation

Genes annotated directly (1):
- CNT (Cntp): enables, IEA
